Organism: Homo sapiens
Source: Harmonizome dataset DisGeNET Gene-Disease Associations
Set type: disease
Association: gene-disease associations curated from genetic association studies
Measurement: genetic association by data aggregation from genome-wide association and other genetic association studies

Genes (17):
ANKRD11, ATRX, BCL2L1, CASP3, CBL, CHRM3, GPX4, H3-3A, HOXA11, HPGDS, HSD3B2, INSL3, MMP2, NIPBL, PTGDS, RNF135, SRY

Gene set: Unilateral Cryptorchidism
Link: https://www.disgenet.org/browser/0/1/0/C0431664
